Gene list: positive regulation of adenylate cyclase activity
Species: Homo sapiens
Database: Harmonizome dataset GO Biological Process Annotations
Description: Any process that activates or increases the frequency, rate or extent of adenylate cyclase activity. (Gene Ontology, GO_0045762)
Link: http://amigo.geneontology.org/amigo/term/GO:0045762
Set type: biological process
Association: gene-biological process associations from curated gene annotations
Measurement: association by literature curation

Genes (55):
- TAAR6 (trace amine associated receptor 6)
- HRH2 (histamine receptor H2)
- AVPR2 (arginine vasopressin receptor 2)
- GPR161 (G protein-coupled receptor 161)
- ADRB3 (adrenoceptor beta 3)
- CHRM1 (cholinergic receptor muscarinic 1)
- ADRB1 (adrenoceptor beta 1)
- VIPR2 (vasoactive intestinal peptide receptor 2)
- DRD3 (dopamine receptor D3)
- ADCYAP1 (adenylate cyclase activating polypeptide 1)
- TAAR8 (trace amine associated receptor 8)
- TAAR5 (trace amine associated receptor 5)
- CHRM3 (cholinergic receptor muscarinic 3)
- P2RY11 (purinergic receptor P2Y11)
- ACR (acrosin)
- HRH4 (histamine receptor H4)
- RAF1 (Raf-1 proto-oncogene, serine/threonine kinase)
- GPR52 (G protein-coupled receptor 52)
- CALCA (calcitonin related polypeptide alpha)
- GPR21 (G protein-coupled receptor 21)
- GNAL (G protein subunit alpha L)
- GLP1R (glucagon like peptide 1 receptor)
- ADORA3 (adenosine A3 receptor)
- HTR4 (5-hydroxytryptamine receptor 4)
- EDNRA (endothelin receptor type A)
- NF1 (neurofibromin 1)
- GPER1 (G protein-coupled estrogen receptor 1)
- ADORA2B (adenosine A2b receptor)
- GIPR (gastric inhibitory polypeptide receptor)
- ADCYAP1R1 (ADCYAP receptor type I)
- CHRM2 (cholinergic receptor muscarinic 2)
- PRKCA (protein kinase C alpha)
- TAAR2 (trace amine associated receptor 2)
- HRH1 (histamine receptor H1)
- DRD4 (dopamine receptor D4)
- TSHR (thyroid stimulating hormone receptor)
- CAP1 (cyclase associated actin cytoskeleton regulatory protein 1)
- CAP2 (cyclase associated actin cytoskeleton regulatory protein 2)
- VIP (vasoactive intestinal peptide)
- NTRK1 (neurotrophic receptor tyrosine kinase 1)
- LHCGR (luteinizing hormone/choriogonadotropin receptor)
- HRH3 (histamine receptor H3)
- CALCR (calcitonin receptor)
- DRD5 (dopamine receptor D5)
- CHRM5 (cholinergic receptor muscarinic 5)
- ADORA2A (adenosine A2a receptor)
- DRD1 (dopamine receptor D1)
- GHRHR (growth hormone releasing hormone receptor)
- ADRB2 (adrenoceptor beta 2)
- CRHR1 (corticotropin releasing hormone receptor 1)
- NTRK2 (neurotrophic receptor tyrosine kinase 2)
- TAAR1 (trace amine associated receptor 1)
- FSHR (follicle stimulating hormone receptor)
- TIMP2 (TIMP metallopeptidase inhibitor 2)
- CHRM4 (cholinergic receptor muscarinic 4)
